Organism: Mus musculus
Source: MSigDB 2026.2.Mm, Mammalian Phenotype Ontology

Members (5):
Ccn1, Gata4, Gja1, Hey2, Nkx2-5

Set: MP_PATENT_CARDIAC_FORAMEN_OVALE
incomplete closure of the atrial septum after birth, resulting in a flap or a valve-like opening in the atrial septal wall
Exact source: MP:0004225
